Organism: Homo sapiens
Source: MSigDB 2026.2.Hs, GO biological process

Members (102):
CIITA, MMP15, PLOD3, IL6, IL10RA, FURIN, KLK6, CTSK, PLG, MFAP4, TMPRSS6, ITGA2, MMP12, NPPC, PLOD2, CREB3L1, MMP20, F2R, MMP25, NOTCH1, TRAPPC8, MMP28, MMP9, SCX, MMP16,
P3H4, MMP3, MIR92A1, EMILIN1, RUNX1, SERPINB7, TMEM131, MMP8, MMP7, VIPAS39, MIR149, TGFB1, MMP1, MMP2, MMP17, IL10, CTSS, MMP14, PCOLCE, RAP1A, TNXB, SERPINF2, WNT4, HIF1A, MYB,
GOT1, CTSB, DDR2, MMP19, MMP10, PRSS2, MMP26, COL5A1, VIM, P3H1, F2, CBX8, P3H2, TRAM2, MIR218-1, MMP13, VSIR, MMP24, CYP7A1, MIR145, LARP6, VPS33B, MIR21, BMP4, SUCO,
COL1A1, FAP, IL6R, PPARD, PRDX5, MRC2, CST3, P3H3, INHBA, MMP27, AMELX, MMP23B, RGCC, ERRFI1, TGFB3, MMP11, PLOD1, ADAMTS3, RCN3, CYGB, ITGB1, CTSL, UCN, KLF15, MMP21,
MIR29A, MIR29B1

Set: GOBP_COLLAGEN_METABOLIC_PROCESS
collagen metabolic process
Exact source: GO:0032963
